# regulation of hair follicle development

Organism: Rattus norvegicus
Source: Gene Ontology annotations
Aspect: biological process
Evidence codes: ISO sequence orthology

Any process that modulates the frequency, rate or extent of hair follicle development.

Genes annotated directly (4):
- Hpse (heparanase): involved in, ISO
- Mysm1 (myb-like, SWIRM and MPN domains 1): acts upstream of or within, ISO
- Pkp3 (plakophilin 3): involved in, ISO
- Smad4 (SMAD family member 4): acts upstream of or within, ISO

Further genes annotated to more specific terms (17):
Gal, Tnf, Smo, Krt17, Dkk4, Wnt5a, Tradd, Ngfr, Msx2, Fermt1, Wnt10b, Foxn1, Numa1, Tgfb2, Fst, Cdh3, Inhba

Identifier: GO:0051797
Parent terms: is a regulation of hair cycle; is a regulation of multicellular organismal development
Regulates: regulates hair follicle development
Child terms with annotated genes: positive regulation of hair follicle development (12); negative regulation of hair follicle development (6)
